response to yeast (GO:0001878)
Homo sapiens, miEAA, GO Annotations indirect mature

microRNAs (94):
hsa-let-7a-5p, hsa-let-7b-5p, hsa-let-7c-5p, hsa-let-7d-5p, hsa-let-7e-5p, hsa-let-7f-5p, hsa-let-7g-5p, hsa-let-7i-5p, hsa-miR-1224-3p, hsa-miR-1249-3p, hsa-miR-1249-5p, hsa-miR-1273h-5p, hsa-miR-1288-5p, hsa-miR-1294, hsa-miR-149-3p, hsa-miR-181b-2-3p, hsa-miR-181b-3p, hsa-miR-202-3p, hsa-miR-24-3p, hsa-miR-30b-3p, hsa-miR-30c-1-3p, hsa-miR-30c-2-3p, hsa-miR-3126-5p, hsa-miR-3179, hsa-miR-3194-5p,
hsa-miR-3202, hsa-miR-335-5p, hsa-miR-342-5p, hsa-miR-3614-5p, hsa-miR-3674, hsa-miR-3689a-3p, hsa-miR-3689b-3p, hsa-miR-3689c, hsa-miR-377-5p, hsa-miR-383-3p, hsa-miR-383-5p, hsa-miR-425-3p, hsa-miR-4284, hsa-miR-4420, hsa-miR-4452, hsa-miR-4458, hsa-miR-4476, hsa-miR-4500, hsa-miR-4537, hsa-miR-4651, hsa-miR-4664-5p, hsa-miR-4676-5p, hsa-miR-4680-3p, hsa-miR-4703-3p, hsa-miR-4710,
hsa-miR-4717-3p, hsa-miR-4728-5p, hsa-miR-4746-3p, hsa-miR-4768-5p, hsa-miR-4777-3p, hsa-miR-4802-3p, hsa-miR-504-5p, hsa-miR-542-3p, hsa-miR-5589-3p, hsa-miR-5683, hsa-miR-5693, hsa-miR-575, hsa-miR-608, hsa-miR-6086, hsa-miR-6499-3p, hsa-miR-6717-5p, hsa-miR-6726-3p, hsa-miR-6732-3p, hsa-miR-6737-5p, hsa-miR-6746-5p, hsa-miR-6747-5p, hsa-miR-6771-5p, hsa-miR-6779-5p, hsa-miR-6780a-5p, hsa-miR-6785-5p,
hsa-miR-6788-5p, hsa-miR-6797-5p, hsa-miR-6799-5p, hsa-miR-6809-3p, hsa-miR-6812-5p, hsa-miR-6819-5p, hsa-miR-6833-3p, hsa-miR-6858-3p, hsa-miR-6875-3p, hsa-miR-6875-5p, hsa-miR-6876-5p, hsa-miR-6883-5p, hsa-miR-6890-5p, hsa-miR-7106-5p, hsa-miR-7977, hsa-miR-8053, hsa-miR-8065, hsa-miR-887-5p, hsa-miR-98-5p
